Cell type: Ciliated tracheobronch, Lung
Species: Mus musculus
Database: singleCellBase
Papers: Murine single-cell RNA-seq reveals cell-identity- and tissue-specific trajectories of aging
Tissue: Lung

Markers, PMID 31754020 (1):
- Mlf1 (myeloid leukemia factor 1)
